Organism: Mus musculus
Source: Gene Ontology annotations
Aspect: molecular function
Evidence codes: IEA electronic annotation

Genes annotated directly (1):
- Rngtt (RNA guanylyltransferase and 5'-phosphatase): enables, IEA

GO term: mRNA 5'-triphosphate monophosphatase activity
A 5'-end triphospho-[mRNA] + H2O = a 5'-end diphospho-[mRNA] + H+ + phosphate.
Identifier: GO:0140818
Synonyms: mRNA 5'-phosphatase activity
Parent terms: is a polynucleotide 5'-phosphatase activity; is a pyrophosphatase activity; is a catalytic activity, acting on RNA
